Glomerulonephritis, Membranous
Homo sapiens, Comparative Toxicogenomics Database

Identifier: MESH:D015433

Marker or mechanism genes (6):
- ALB (albumin): PMID 11938814, 12776520, 1342223, 15385633, 17622271
- APOA1 (apolipoprotein A1): PMID 7900854
- C3 (complement C3): PMID 25954969
- GAA (alpha glucosidase): PMID 15466083
- HLA-DRB1 (major histocompatibility complex, class II, DR beta 1): PMID 11436868
- HLA-DQA1 (major histocompatibility complex, class II, DQ alpha 1): PMID 11436868
